Vat1l
Mus musculus, miEAA, miRTarBase mature

microRNAs (2):
mmu-miR-30e-5p, mmu-miR-758-3p
